Phenotype: Enlarged fossa interpeduncularis
Species: Homo sapiens
Database: Human Phenotype Ontology gene annotations
Identifier: HP:0100951
Synonyms: Enlarged basal cistern; Enlarged interpeduncular cistern
Parent terms: is a Ventriculomegaly

Genes with this phenotype in their diseases (4):
- TMEM67 (transmembrane protein 67): Joubert syndrome 6 (OMIM:610688)
- TMEM216 (transmembrane protein 216): Joubert syndrome 2 (OMIM:608091)
- AHI1 (Abelson helper integration site 1): Joubert syndrome 3 (OMIM:608629)
- INPP5E (inositol polyphosphate-5-phosphatase E): Joubert syndrome 1 (OMIM:213300)
